# histamine secretion by mast cell (GO:0002553)

Organism: Mus musculus
Source: miEAA, GO Annotations indirect mature

microRNAs (14):
mmu-miR-451a, mmu-miR-1950, mmu-miR-466k, mmu-miR-340-5p, mmu-miR-24-3p, mmu-miR-466d-5p, mmu-miR-362-5p, mmu-miR-22-3p, mmu-miR-466l-5p, mmu-miR-590-3p, mmu-miR-881-3p, mmu-miR-223-3p, mmu-miR-466i-5p, mmu-miR-5110
